DKKL1 (Homo sapiens): relations recorded in curated interaction databases

DKKL1 interacts with ABHD14A (BioGRID) [PMID 33961781]; ABL1 (IntAct) [PMID 17474147]; ADAMTS2 (IntAct/BioGRID) [PMID 28514442, 33961781]; ADGRV1 (IntAct/BioGRID) [PMID 28514442]; AFG2A (IntAct/BioGRID) [PMID 28514442, 33961781]; AFG2B (IntAct/BioGRID) [PMID 28514442, 33961781]; AMD1 (IntAct/BioGRID) [PMID 28514442, 33961781]; APLP2 (IntAct/BioGRID) [PMID 28514442, 33961781]; ATP12A (BioGRID) [PMID 33961781]; ATP1A3 (BioGRID) [PMID 33961781]; ATP6AP1 (BioGRID) [PMID 33961781]; ATP6AP2 (BioGRID) [PMID 33961781]; BMP7 (IntAct/BioGRID) [PMID 28514442, 33961781]; C11orf71 (IntAct/BioGRID) [PMID 21988832]; C17orf75 (IntAct/BioGRID) [PMID 28514442, 33961781]; CANT1 (IntAct/BioGRID) [PMID 28514442, 33961781]; CD109 (IntAct/BioGRID) [PMID 28514442]; CELSR1 (IntAct/BioGRID) [PMID 28514442, 33961781]; CELSR2 (IntAct/BioGRID) [PMID 28514442, 33961781]; CELSR3 (IntAct/BioGRID) [PMID 28514442, 33961781]; CERCAM (IntAct/BioGRID) [PMID 28514442, 33961781]; CINP (BioGRID) [PMID 33961781]; COL6A2 (IntAct/BioGRID) [PMID 28514442]; CPS1 (IntAct/BioGRID) [PMID 28514442, 33961781]; CRK (IntAct) [PMID 17474147].
DKKL1 interacts with CTPS2 (BioGRID) [PMID 33961781]; DDX28 (BioGRID) [PMID 33961781]; DENND11 (IntAct/BioGRID) [PMID 28514442, 33961781]; DHX32 (BioGRID) [PMID 33961781]; DSTYK (IntAct/BioGRID) [PMID 28514442]; FAM20B (IntAct/BioGRID) [PMID 28514442, 33961781]; FAT1 (IntAct/BioGRID) [PMID 28514442, 33961781]; FAT3 (IntAct/BioGRID) [PMID 28514442, 33961781]; FAT4 (IntAct/BioGRID) [PMID 28514442, 33961781]; FJX1 (IntAct/BioGRID) [PMID 21988832]; FRAS1 (IntAct/BioGRID) [PMID 28514442, 33961781]; FREM2 (IntAct/BioGRID) [PMID 28514442, 33961781]; FUT8 (BioGRID) [PMID 33961781]; FYN (IntAct) [PMID 17474147]; GALNT12 (BioGRID) [PMID 33961781]; GALNT7 (IntAct/BioGRID) [PMID 28514442]; GLB1L2 (BioGRID) [PMID 33961781]; GPD1L (IntAct/BioGRID) [PMID 28514442, 33961781]; GTF2IRD1 (BioGRID) [PMID 33961781]; HARS2 (IntAct/BioGRID) [PMID 28514442, 33961781]; HBA1 (BioGRID) [PMID 33961781]; HBA2 (BioGRID) [PMID 33961781]; HBD (BioGRID) [PMID 33961781]; HS3ST1 (BioGRID) [PMID 33961781]; HSPA12A (IntAct/BioGRID) [PMID 28514442, 33961781].
DKKL1 interacts with HSPA13 (IntAct/BioGRID) [PMID 28514442, 33961781]; HTRA1 (IntAct/BioGRID) [PMID 28514442]; INTS12 (IntAct/BioGRID) [PMID 28514442]; INTS2 (IntAct/BioGRID) [PMID 28514442, 33961781]; ITGA7 (IntAct/BioGRID) [PMID 28514442, 33961781]; ITGA8 (IntAct/BioGRID) [PMID 28514442, 33961781]; ITGB4 (BioGRID) [PMID 33961781]; ITIH2 (IntAct/BioGRID) [PMID 28514442, 33961781]; ITM2B (BioGRID) [PMID 33961781]; KIDINS220 (IntAct/BioGRID) [PMID 28514442, 33961781]; LARGE2 (IntAct/BioGRID) [PMID 28514442, 33961781]; LRP5 (IntAct/BioGRID) [PMID 28514442, 33961781]; LRP6 (IntAct/BioGRID) [PMID 28514442, 33961781]; LTN1 (IntAct/BioGRID) [PMID 28514442, 33961781]; MAN1A1 (BioGRID) [PMID 33961781]; MBTPS1 (BioGRID) [PMID 33961781]; MDN1 (IntAct/BioGRID) [PMID 28514442, 33961781]; MGAT4B (IntAct/BioGRID) [PMID 28514442, 33961781]; MMP14 (BioGRID) [PMID 33961781]; MMP15 (BioGRID) [PMID 33961781]; NHLRC2 (BioGRID) [PMID 33961781]; NLGN2 (IntAct/BioGRID) [PMID 28514442]; NOCT (IntAct/BioGRID) [PMID 28514442]; NOMO1 (BioGRID) [PMID 33961781]; NUCB1 (IntAct/BioGRID) [PMID 28514442, 33961781].
DKKL1 interacts with OAF (IntAct/BioGRID) [PMID 28514442, 33961781]; PAM (IntAct/BioGRID) [PMID 28514442, 33961781]; PCDH1 (BioGRID) [PMID 33961781]; PCDH20 (IntAct/BioGRID) [PMID 28514442, 33961781]; PCDH7 (IntAct/BioGRID) [PMID 28514442, 33961781]; PCDHGA11 (IntAct/BioGRID) [PMID 28514442, 33961781]; PCSK1N (IntAct/BioGRID) [PMID 28514442]; PDPR (IntAct/BioGRID) [PMID 28514442, 33961781]; PEX1 (IntAct/BioGRID) [PMID 28514442, 33961781]; PEX6 (IntAct/BioGRID) [PMID 28514442, 33961781]; POLD2 (IntAct/BioGRID) [PMID 28514442, 33961781]; POLE (IntAct/BioGRID) [PMID 28514442, 33961781]; PRMT9 (IntAct/BioGRID) [PMID 28514442, 33961781]; QSOX1 (BioGRID) [PMID 33961781]; RAD51B (IntAct/BioGRID) [PMID 28514442, 33961781]; RAD51C (IntAct/BioGRID) [PMID 28514442, 33961781]; RAD51D (IntAct/BioGRID) [PMID 28514442, 33961781]; RCN2 (BioGRID) [PMID 33961781]; RHOT2 (BioGRID) [PMID 33961781]; RPTOR (IntAct/BioGRID) [PMID 28514442, 33961781]; SARDH (BioGRID) [PMID 33961781]; SCFD1 (BioGRID) [PMID 19176879]; TBC1D9B (IntAct/BioGRID) [PMID 28514442, 33961781]; TBL3 (IntAct/BioGRID) [PMID 28514442, 33961781]; TGFBR3 (IntAct/BioGRID) [PMID 28514442, 33961781].
DKKL1 interacts with TMEM59 (BioGRID) [PMID 33961781]; TMEM59L (BioGRID) [PMID 33961781]; TMPPE (IntAct/BioGRID) [PMID 28514442, 33961781]; TRIP13 (BioGRID) [PMID 33961781]; TUBB3 (IntAct/BioGRID) [PMID 28514442]; TUFM (IntAct/BioGRID) [PMID 28514442, 33961781]; UGDH (IntAct/BioGRID) [PMID 28514442]; VWA8 (IntAct/BioGRID) [PMID 28514442, 33961781]; XPR1 (IntAct/BioGRID) [PMID 28514442, 33961781]; XRCC2 (IntAct/BioGRID) [PMID 28514442]; ZNG1A (IntAct/BioGRID) [PMID 28514442, 33961781]; ZNG1B (BioGRID) [PMID 33961781]; ZNG1C (BioGRID) [PMID 33961781].